Organism: Homo sapiens
Source: Gene Ontology annotations
Aspect: molecular function
Evidence codes: IDA direct assay; IEA electronic annotation; IMP mutant phenotype

Genes annotated directly (1):
- ALG13 (ALG13 UDP-N-acetylglucosaminyltransferase subunit): enables, IMP PMID:22492991; IDA PMID:36200043; IDA (has output N,N'-diacetylchitobiosyldiphosphonatodolichol(2-)) PMID:36200043; IEA

Shown not to apply (1):
- ALG13 : enables, IDA PMID:36200043

GO term: N-acetylglucosaminyldiphosphodolichol N-acetylglucosaminyltransferase activity
Catalysis of the reaction: UDP-N-acetyl-D-glucosamine + N-acetyl-D-glucosaminyl-diphosphodolichol = UDP + N,N''-diacetylchitobiosyldiphosphodolichol.
Identifier: GO:0004577
Parent terms: is a acetylglucosaminyltransferase activity
